Organism: Homo sapiens
Source: Harmonizome dataset InterPro Predicted Protein Domain Annotations
Set type: protein domain
Association: protein-protein domain associations by sequence similarity to domain signatures
Measurement: association by computational motif search

Genes (8):
- ASIC1 (acid sensing ion channel subunit 1)
- ASIC2 (acid sensing ion channel subunit 2)
- ASIC3 (acid sensing ion channel subunit 3)
- ASIC4 (acid sensing ion channel subunit family member 4)
- SCNN1A (sodium channel epithelial 1 subunit alpha)
- SCNN1B (sodium channel epithelial 1 subunit beta)
- SCNN1D (sodium channel epithelial 1 subunit delta)
- SCNN1G (sodium channel epithelial 1 subunit gamma)

Set: Na+ channel, amiloride-sensitive, conserved site
Link: https://www.ebi.ac.uk/interpro/entry/IPR020903
